Structure: female abdominal somatic muscle cell
Species: Drosophila melanogaster
Database: Alliance of Genome Resources curated wild-type expression
Description: Any muscle cell (FBbt:00005074) that is part of some female abdominal somatic muscle (FBbt:00059018).
Identifier: FBbt:00003507
Parent terms: is a adult somatic muscle cell of abdomen; is a female-specific anatomical entity; part of female abdominal somatic muscle

Genes expressed here (1):
- Zasp52 (Z band alternatively spliced PDZ-motif protein 52): (adult stage, immunohistochemistry) PMID:21867777
